Organism: Mus musculus
Source: miEAA, GO Annotations indirect mature

microRNAs (23):
- mmu-miR-3087-3p
- mmu-miR-5121
- mmu-miR-3470b
- mmu-miR-190a-5p
- mmu-miR-129-2-3p
- mmu-miR-190b-5p
- mmu-miR-5101
- mmu-miR-669b-5p
- mmu-miR-3064-5p
- mmu-miR-340-5p
- mmu-miR-301b-3p
- mmu-miR-3085-3p
- mmu-miR-1896
- mmu-miR-129-5p
- mmu-miR-34b-5p
- mmu-miR-362-5p
- mmu-miR-26a-5p
- mmu-miR-17-5p
- mmu-miR-686
- mmu-miR-129-1-3p
- mmu-miR-466l-3p
- mmu-miR-3967
- mmu-miR-19b-3p

microRNA set: vesicle tethering to Golgi (GO:0099041)
